Organism: Homo sapiens
Source: Enrichr library Rare Diseases AutoRIF ARCHS4 Predictions
Set type: genes associated with a disease
Resource: https://amp.pharm.mssm.edu/geneshot/

Genes (200):
HDLBP, MAP3K6, DLST, CEBPA, AGPAT2, TMEM259, OGFR, SFN, GPT, NDST1, CEBPB, LCE2B, TBC1D9B, MGAT1, SMG5, GJB2, TRIM25, TPD52L2, RXRA, LMNA, BOK, EHBP1L1, ADGRF4, RP5-966M1.6, C1RL,
PHRF1, LAD1, PYGL, MTND4P20, CAPNS1, TMEM127, ITPKC, RRBP1, SERINC2, GPAM, ALDH4A1, NIBAN2, ASPRV1, GNB2, IL13RA1, OGDH, RETSAT, C6, ARAP1, MAPKAPK2, LYPD3, SACK1G, SH3BP5L, CERS3, ISY1-RAB43,
ACSS2, PERP, AOC3, PC, POR, TFE3, C1S, CNOT12, KHNYN, PDXK, GAK, DSP, APH1A, MINK1, WDR81, ANO6, ACSL1, MAT1A, MOGS, WDTC1, ACTN4, STBD1, CAPN1, SBNO2, FLG2,
FURIN, TLN1, CRAT, KLHL21, ESRRA, TPCN1, C8A, CLDN1, KIAA2013, BLTP2, TP63, ITIH4, ITIH1, TRIM29, TJP2, PICALM, MYO1C, PGM1, ACSM5, SEC16B, F9, SDF4, TMEM63B, RPS6KA4, NUCB1,
PRKACA, FBXW5, KIF1C, SLC22A1, GRINA, IFFO2, ADIPOR2, SLC12A4, ILRUN, SEC61A1, NFE2L1, SNX33, CEP170B, AQP7, NOP9, MFN2, LASP1, MGAT4B, KDM5C, FAM120A, STEAP3, CERS2, FLII, CAST, ERF,
CDC42BPB, IRF6, MYH9, PNPLA6, PKP1, KRT6B, ARHGEF5, PLXNB2, KRT6A, GJB3, LRP10, ARG1, LAMP1, TAOK2, GPD1, STAT6, CTDSP1, COL17A1, CLPTM1, LCE1C, AKT1, PPP1R12C, ACO1, PPARD, EPHX1,
RAB35, PACSIN2, SLC38A10, ANXA11, CLTB, ANAPC2, PLEKHM2, KRTDAP, IGF2R, SQSTM1, AGPAT3, SLC4A2, SDC1, TNFRSF1A, ADH1B, SBF1, DSC3, CLUH, GJB5, SERPINB5, EPS8L2, PXN, H6PD, USP19, TMBIM1,
JUP, KIF13A, HAL, AOX1, P4HB, C8B, PPL, CALML5, MKNK2, GLUD1, DNM2, UPF1, ADAM15, ZSWIM8, LGALS7B, PKP3, LDHD, ZDHHC5, HR, ITPR3, CYP2C9, ACADVL, INF2, KCNK7, ALS2CL

Gene list: Chanarin-Dorfman syndrome
